Gene list: nandrolone decanoate
Species: Homo sapiens
Database: Harmonizome dataset CTD Gene-Chemical Interactions
Description: A steroid ester that has formula C28H44O3. (Chemical Entities of Biological Interest Ontology, CHEBI_7467)
Link: http://ctdbase.org/detail.go?type=chem&acc=C003297
Set type: chemical
Association: gene-chemical associations by manual literature curation
Measurement: association by literature curation

Genes (8):
APOA1, APOB, CASP3, ICAM1, LDHC, PON1, TERT, TNF
